ZNF547 (Homo sapiens): relations recorded in curated interaction databases

ZNF547 interacts with ARPC4 (BioGRID) [PMID 33961781]; CDCA4 (BioGRID) [PMID 33961781]; GPATCH2L (IntAct/BioGRID) [PMID 32296183]; MAGOHB (IntAct/BioGRID) [PMID 32296183]; MAPRE3 (IntAct/BioGRID) [PMID 32296183]; PCSK5 (IntAct/BioGRID) [PMID 32296183]; POLR1C (IntAct/BioGRID) [PMID 32296183]; PTPN5 (BioGRID) [PMID 33961781]; SART3 (BioGRID) [PMID 33961781]; SCNM1 (IntAct/BioGRID) [PMID 32296183]; TUT1 (BioGRID) [PMID 33961781]; ZNF250 (IntAct/BioGRID) [PMID 32296183]; ZNF330 (IntAct/BioGRID) [PMID 32296183]; ZNF417 (IntAct/BioGRID) [PMID 32296183]; ZNF587 (IntAct/BioGRID) [PMID 32296183]; ZYG11A (BioGRID) [PMID 33961781].